Organism: Homo sapiens
Source: Enrichr library Rummagene kinases
Set type: gene sets mined from supplementary tables of open-access papers
Resource: https://rummagene.com/

Genes (731):
ABCD1, ABCD3, ABCE1, ABCF1, ABCF2, ABCF2-H2BK1, ACBD3, ACLY, ACP1, ACTR1A, ADAR, AHCY, AHNAK, AIFM1, AIMP1, AIMP2, AKAP13, AKAP8, AKAP8L, ALDH1B1, ALDH3B1, ALDOA, ANAPC1, ANKRD26, ANKRD28,
ANXA1, AP2A1, AP5M1, ARF4, ARHGEF2, ARIH1, ARMCX3, ART4, ASCC3, ASPH, ATAD3A, ATAD3B, ATAD3C, ATP2A2, ATP5F1A, ATP5F1B, ATP5F1C, ATP5PO, ATXN10, AXL, B3GALT6, BAG2, BAG3, BMS1, BSG,
BUB3, C1QBP, CAD, CALML5, CALR, CALU, CAND1, CANX, CAPN2, CAVIN1, CBX3, CCAR2, CCT2, CCT3, CCT4, CCT5, CCT6A, CCT7, CCT8, CDC16, CDC23, CDC27, CDC42, CDC5L, CDIPT,
CDKN2A, CEBPZ, CEP170, CHCHD3, CHD3, CHERP, CKAP4, CLNS1A, CLTC, CLU, CNOT12, CNP, COL12A1, COLGALT1, COPA, COPB2, COPG1, COX20, CPS1, CPT1A, CRIP2, CSDE1, CSE1L, CTNNB1, CTNND1,
CTPS1, CYC1, DAD1, DAP3, DARS1, DCTN1, DCTN2, DDB1, DDX17, DDX18, DDX20, DDX21, DDX23, DDX24, DDX27, DDX31, DDX47, DDX5, DDX52, DDX54, DDX55, DDX6, DHX15, DHX30, DHX37,
DHX9, DIMT1, DKC1, DLST, DNAJA1, DNAJA2, DNAJB11, DNAJB2, DNAJB4, DNAJC10, DNAJC21, DPM1, DRG1, DSC1, DSG1, DSP, DSTN, DYNC1H1, DYNC1I2, DYNC1LI2, DYNLL1, EBNA1BP2, EEF1B2, EEF1D, EEF1G,
EEF2, EFTUD2, EHD4, EIF2AK2, EIF2S1, EIF2S2, EIF3A, EIF3B, EIF3D, EIF3F, EIF3G, EIF3I, EIF3J, EIF3L, EIF4G1, EIF6, ELAVL1, ELOA, ELP1, EMD, ENO1, EPPK1, EPRS1, ERLIN1, ERLIN2,
ESYT2, EVPL, EXOSC1, EXOSC2, EXOSC3, EXOSC4, EXOSC6, EXOSC7, EXOSC9, FAF2, FAM120A, FARSA, FASN, FAT1, FDPS, FEN1, FERMT2, FKBP8, FLNA, FLNC, FLOT1, FLOT2, FNDC3B, FRG1, FTSJ3,
FXR1, GANAB, GAPDH, GCLM, GCN1, GEMIN4, GEMIN5, GFPT1, GID8, GLYR1, GNL2, GNL3, GOLGA2, GOLPH3, GPATCH4, GPS1, GRWD1, GTF2I, GTF3C1, GTF3C3, GTF3C4, GTF3C5, GTPBP1, GTPBP4, GYS1,
H1-10, HADHA, HADHB, HAT1, HAUS6, HDAC2, HDLBP, HECTD1, HNRNPA3, HNRNPF, HNRNPK, HNRNPL, HNRNPM, HNRNPUL1, HP1BP3, HSD17B10, HSD17B4, HSP90AA1, HSP90AA4P, HSP90AB1, HSP90AB3P, HSP90B1, HSP90B2P, HSPA5, HSPA8,
HSPA9, HSPB1, HSPD1, HSPH1, HUWE1, IARS1, IGBP1, IGBP1C, IGF2BP3, IKBIP, IKBKG, IMPDH2, IPO7, IPO9, IQGAP1, JUP, KANK2, KARS1, KCMF1, KCTD12, KHDRBS1, KIF2A, KIF5B, KPNA2, KPNB1,
LAMC1, LARP1, LARP4, LAS1L, LGALS1, LGALS3BP, LIMS1, LMNA, LMNB1, LPCAT1, LPL, LRP1, LRPPRC, LRRC59, LTV1, LUC7L3, LYAR, MAP1B, MAP4, MAP7, MAP7D1, MAT2A, MATR3, MBOAT7, MCM3,
MCM4, MCM5, MCM6, MCM7, MCMBP, MELK, MKI67, MOV10, MRM1, MRPL1, MRPL11, MRPL12, MRPL13, MRPL32, MRPL37, MRPL4, MRPL43, MRPL49, MRPL54, MRPS14, MRPS16, MRPS18B, MRPS2, MRPS21, MRPS22,
MRPS23, MRPS25, MRPS27, MRPS28, MRPS31, MRPS34, MRPS35, MRPS7, MRPS9, MSH2, MTA2, MTCH2, MTDH, MTHFD1, MTOR, MTREX, MVP, MYBBP1A, MYCBP2, MYO10, MYOF, NAP1L1, NAP1L4, NAT10, NCAPD2,
NCAPG, NCBP1, NDUFAB1, NDUFB4, NDUFS1, NDUFS2, NDUFS3, NIFK, NKRF, NOB1, NOC2L, NOL6, NOL9, NOP16, NOP2, NOP53, NOP56, NOP58, NPM1, NRDC, NSA2, NSUN2, NUCLEOLIN, NUDC, NUMA1,
NUP107, NUP155, NUP160, NUP43, NUP93, OASL, OGT, OTUB1, P4HB, PAICS, PARP1, PCBP1, PCNA, PDE3A, PDHA1, PDHB, PDIA3, PDIA6, PDLIM5, PDLIM7, PEG10, PES1, PFKM, PFKP, PGAM5,
PHB1, PHF6, PHGDH, PKM, PKP1, PLAA, PLBD2, PLEC, PLEKHA5, PLEKHH3, PLK1, PLOD1, PLOD2, PNO1, POLDIP2, POLR1C, POLR1G, POLR2C, POLRMT, POP1, PPIA, PPIB, PPM1G, PPP1CA, PPP4R2,
PPP6C, PPP6R3, PRDX1, PRDX2, PRDX4, PRDX5, PRDX6, PRKAR1A, PRKAR2A, PRKCI, PRKDC, PRKRA, PRMT1, PRMT5, PRPF19, PRPF6, PRPF8, PRPS1, PRPSAP1, PSMA1, PSMA2, PSMA3, PSMA4, PSMA5, PSMA6,
PSMA7, PSMB1, PSMB2, PSMB5, PSMC1, PSMC2, PSMC3, PSMC5, PSMC6, PSMD1, PSMD11, PSMD12, PSMD13, PSMD14, PSMD2, PSMD3, PSMD4, PSMD6, PTBP1, PTCD3, PTGES3, PTPRF, PUF60, PUM3, RACK1,
RAN, RANBP9, RANGAP1, RARS1, RBBP4, RBM14, RBM14-RBM4, RBM17, RBM19, RBM28, RBM34, RBM39, RCC2, RCN1, RCN2, RFC1, RFC2, RFC3, RHOG, RHOT2, RICTOR, RMDN3, RNH1, RPL10A, RPL11,
RPL12, RPL13, RPL14, RPL15, RPL18, RPL18A, RPL19, RPL21, RPL22, RPL23, RPL23A, RPL24, RPL27, RPL27A, RPL28, RPL29, RPL3, RPL30, RPL31, RPL32, RPL34, RPL35A, RPL36, RPL36A, RPL36AL,
RPL38, RPL4, RPL5, RPL6, RPL7, RPL7A, RPL8, RPN1, RPN2, RPS11, RPS13, RPS14, RPS15A, RPS16, RPS17, RPS2, RPS20, RPS23, RPS24, RPS25, RPS27, RPS27L, RPS28, RPS3, RPS3A,
RPS6, RPS8, RPS9, RPSA, RPSA2, RRBP1, RRP1, RRP12, RRP1B, RRP8, RSL1D1, RUVBL1, RUVBL2, S100A10, S100A6, S100A8, SART1, SCAMP3, SCO2, SCRIB, SDF2L1, SDHA, SEC16A, SEC22B, SERPINH1,
SF3A3, SF3B1, SF3B2, SF3B3, SF3B4, SF3B6, SFN, SFXN1, SFXN3, SIN3A, SKIC3, SKP1, SLC16A3, SLC1A5, SLC25A11, SLC25A12, SLC25A13, SLC25A3, SLC25A5, SLC2A1, SLC3A2, SLC7A5, SLIRP, SMARCA5, SMARCC2,
SMC2, SMC4, SMOC1, SNRNP200, SNRNP40, SNRNP70, SNRPA, SNRPA1, SNRPC, SNRPD1, SNRPD2, SNRPD3, SNRPF, SPATS2, SPATS2L, SPTLC1, SQOR, SQSTM1, SRM, SRP72, SRP9, SRPRB, SRRM2, SRSF1, SRSF2,
SRSF3, SRSF7, SRSF9, SSB, SSR3, STAT1, STAU1, STAU2, STIP1, STOML2, STON2, STRAP, STUB1, SUB1, SUGP2, SURF4, SYNCRIP, TAGLN2, TARDBP, TARS1, TBC1D4, TBL2, TBL3, TCF25, TCOF1,
TCP1, TECR, TFB1M, TFG, TFRC, TIMM50, TKT, TLN1, TMCO1, TMEM165, TMEM33, TMPO, TNPO1, TOE1, TOMM22, TOP1, TOR4A, TP53BP1, TRA2B, TRABD, TRAP1, TRIM25, TRIM28, TRIM32, TRIP12,
TRIP13, TRMT112, TRMT1L, TUBA4A, TUBB2B, TUBB3, TUBB4B, TUBB6, TUFM, U2AF2, U2SURP, UBA1, UBR4, UBR5, UBXN1, UGDH, UNC13D, UPF1, UQCRC1, UQCRC2, UQCRH, UQCRHL, USP47, USP7, UTP14A,
UTP14C, VAPB, VARS1, VCP, VDAC2, VDAC3, VPS51, WARS1, WDR11, WDR26, WDR77, XPO1, XPOT, XRCC5, XRCC6, YPEL5, YTHDF2, YWHAB, YWHAE, YWHAG, YWHAH, YWHAQ, YWHAZ, ZC3H15, ZC3H4,
ZC3HAV1, ZFC3H1, ZFR, ZNF207, ZNF326, ZNF622

Gene list: PMC8495384-ijbsv17p3875s3.xlsx-MELK interactome-Gene Names MELK
Study: PMC8495384
